Relations of Saccharomyces cerevisiae RPL27A in curated interaction databases, through Pathway Commons

RPL27A interacts with AAC1 (IntAct) [PMID 16429126]; ADH3 (IntAct) [PMID 16429126]; AMN1 (IntAct) [PMID 16429126]; ARD1 (IntAct) [PMID 16429126]; ARF2 (IntAct) [PMID 16429126]; BMS1 (IntAct) [PMID 16429126]; BRF1 (IntAct) [PMID 16429126]; CCL1 (IntAct) [PMID 16429126]; CDC123 (IntAct) [PMID 16429126]; CDC25 (IntAct) [PMID 16429126]; CDC37 (IntAct) [PMID 16429126]; COQ4 (IntAct) [PMID 16429126]; EMG1 (IntAct) [PMID 16429126]; ESF1 (IntAct) [PMID 16429126]; GAR1 (IntAct) [PMID 16429126]; GPT2 (IntAct) [PMID 16429126]; HAS1 (IntAct) [PMID 16429126]; HMG1 (IntAct/BioGRID) [PMID 16429126]; HMG2 (IntAct) [PMID 16429126]; ICE2 (IntAct) [PMID 16429126]; IMP3 (IntAct) [PMID 16429126]; IMP4 (IntAct) [PMID 16429126]; KRR1 (IntAct) [PMID 16429126]; LSG1 (IntAct/BioGRID) [PMID 12374754, 16429126]; LSM1 (BioGRID) [PMID 23222640].
RPL27A interacts with LTV1 (IntAct) [PMID 16429126]; MDN1 (IntAct) [PMID 16429126]; MKS1 (IntAct) [PMID 16429126]; MRT4 (IntAct/BioGRID) [PMID 16429126, 19789271]; MTF2 (IntAct) [PMID 16429126]; NAB2 (BioGRID) [PMID 19840948]; NAF1 (BioGRID) [PMID 15798213]; NIP7 (IntAct/BioGRID) [PMID 16429126]; NMD3 (IntAct) [PMID 16429126]; NOB1 (IntAct) [PMID 16429126]; NOC4 (IntAct/BioGRID) [PMID 16429126, 29361028]; NOP14 (IntAct) [PMID 16429126]; NOP2 (IntAct/BioGRID) [PMID 16429126]; NOP56 (IntAct) [PMID 16429126]; NOP58 (IntAct) [PMID 16429126]; NOT3 (IntAct) [PMID 16429126]; NSA2 (IntAct) [PMID 16429126]; NUP85 (IntAct) [PMID 16429126]; ORC1 (BioGRID) [PMID 20595233]; PDB1 (IntAct) [PMID 16429126]; PDX1 (IntAct) [PMID 16429126]; PIM1 (IntAct) [PMID 16429126]; PIN4 (IntAct) [PMID 16429126]; PNO1 (IntAct) [PMID 16429126]; POP2 (IntAct) [PMID 16429126].
RPL27A interacts with PUS1 (IntAct) [PMID 16429126]; PWP1 (IntAct) [PMID 16429126]; PWP2 (IntAct/BioGRID) [PMID 16429126]; RAD51 (IntAct) [PMID 16429126]; RAI1 (IntAct/BioGRID) [PMID 12612077, 16429126]; RPF1 (IntAct) [PMID 16429126]; RPF2 (IntAct/BioGRID) [PMID 16429126, 21926967, 23788678]; RPL10 (IntAct) [PMID 16429126]; RPL13A (IntAct) [PMID 16429126]; RPL18A (IntAct/BioGRID) [PMID 16429126]; RPL23A (IntAct) [PMID 16429126]; RPL28 (IntAct) [PMID 16429126]; RPL3 (IntAct) [PMID 16429126]; RPL30 (IntAct) [PMID 16429126]; RPL35A (IntAct) [PMID 16429126]; RPL36A (IntAct) [PMID 16429126]; RPL38 (IntAct) [PMID 16429126]; RPL5 (IntAct) [PMID 16429126]; RPL7A (IntAct) [PMID 16429126]; RPS13 (IntAct) [PMID 16429126]; RPS17B (IntAct) [PMID 16429126]; RPS20 (IntAct) [PMID 16429126]; RPS3 (IntAct) [PMID 16429126]; RPS5 (IntAct) [PMID 16429126]; RRP1 (IntAct/BioGRID) [PMID 15100437, 16429126].
RPL27A interacts with RRP12 (IntAct/BioGRID) [PMID 16429126]; RRP9 (IntAct) [PMID 16429126]; RRS1 (IntAct) [PMID 16429126]; SLF1 (BioGRID) [PMID 22271760]; SYS1 (IntAct) [PMID 16429126]; TAF1 (IntAct) [PMID 16429126]; TAF13 (IntAct) [PMID 16429126]; TIF1 (IntAct) [PMID 16429126]; TOM1 (BioGRID) [PMID 27552055]; TOP1 (IntAct) [PMID 16429126]; TSR1 (IntAct) [PMID 16429126]; TYW1 (IntAct) [PMID 16429126]; URB1 (IntAct/BioGRID) [PMID 15226434, 16429126]; URB2 (IntAct) [PMID 16429126]; UTP15 (IntAct) [PMID 16429126]; UTP18 (IntAct) [PMID 16429126]; UTP20 (IntAct) [PMID 16429126]; UTP6 (IntAct) [PMID 16429126].